regulation of lipid biosynthetic process
Homo sapiens, miEAA, miRPathDB GO Biological process mature

microRNAs (18):
hsa-miR-181b-5p hsa-miR-206 hsa-miR-181a-5p hsa-miR-128-3p hsa-miR-124-3p hsa-miR-155-3p hsa-miR-4638-3p hsa-miR-6872-5p hsa-miR-335-5p hsa-miR-422a hsa-miR-199a-5p hsa-miR-138-5p hsa-miR-203a-3p hsa-miR-29b-3p hsa-miR-339-3p hsa-miR-126-3p hsa-miR-22-3p hsa-miR-130a-3p
